Structure: embryonic/larval crepine
Species: Drosophila melanogaster
Database: Alliance of Genome Resources curated wild-type expression
Description: Small synaptic neuropil domain of the larval protocerebrum that surrounds the medial lobe of the mushroom body (Pereanu et al., 2010; Hartenstein et al., 2015). It is the larval counterpart of the adult crepine (anterior inferior protocerebrum) (Pereanu et al., 2010).
Identifier: FBbt:00007118
Synonyms: CA; centro-anterior synaptic neuropil domain; centroanterior compartment; larval anterior inferior protocerebrum; larval crepine; larval IPa
Parent terms: is a synaptic neuropil domain; part of larval inferior protocerebrum

Genes expressed here (1):
- so (sine oculis): (third instar larval stage, in situ reporter) PMID:18089014
